Compound: PD224400
Species: Homo sapiens
Database: Probes & Drugs

Targets (6):
- MAP2K4 (mitogen-activated protein kinase kinase 4): covalent
- JAK3 (Janus kinase 3): covalent
- MAPK1 (mitogen-activated protein kinase 1): covalent
- RPS6KA3 (ribosomal protein S6 kinase A3): covalent
- MELK (maternal embryonic leucine zipper kinase): covalent
- BTK (Bruton tyrosine kinase): covalent
